Organism: Caenorhabditis elegans
Source: Alliance of Genome Resources curated wild-type expression

Genes expressed here (3):
- egl-18 (Putative transcription factor egl-18): (Nematoda Life Stage, in situ reporter) PMID:11532911
- elt-6 (Transcription factor elt-6): (Nematoda Life Stage, in situ reporter) PMID:11532911
- ten-1 (EGF-like domain-containing protein;Teneurin-1;Tox-GHH domain-containing protein): (Nematoda Life Stage, in situ reporter) PMID:15936327

Structure: ABprpaaappa
embryonic cell
Identifier: WBbt:0006695
Parent terms: is a embryonic cell
